# hypomyelinating leukodystrophy 5

Organism: Rattus norvegicus
Source: Rat Genome Database disease ontology annotations
Evidence codes: ISO sequence orthology

A hypomyelinating leukodystrophy characterized by autosomal recessive inheritance of congenital cataract, progressive neurologic impairment, and diffuse myelin deficiency that has material basis in homozygous mutation in the FAM126A gene on chromosome 7p15.

Genes annotated directly (3):
- Stag3 (STAG3 cohesin complex component): ISO from ClinVar PMID:25741868
- Fezf2 (Fez family zinc finger 2): ISO from ClinVar PMID:15188439
- Hycc1 (hyccin PI4KA lipid kinase complex subunit 1): ISO from CTD; ISO from OMIM; ISO from ClinVar PMID:16199547

Identifier: DOID:0060793
Synonyms: HLD5; HYCC1-RELATED CONDITION; hypomyelination and congenital cataract; hypomyelination and congenital cataract: HCC; hypomyelination-congenital cataract syndrome
Parent terms: is a autosomal recessive disease; is a hypomyelinating leukodystrophy; is a cataract
